Gene set: Protein arginine N-methyltransferase
Species: Homo sapiens
Database: Harmonizome dataset InterPro Predicted Protein Domain Annotations
Link: https://www.ebi.ac.uk/interpro/entry/IPR025799
Set type: protein domain
Association: protein-protein domain associations by sequence similarity to domain signatures
Measurement: association by computational motif search

Genes (9):
- PRMT2 (protein arginine methyltransferase 2)
- PRMT8 (protein arginine methyltransferase 8)
- PRMT1 (protein arginine methyltransferase 1)
- CARM1 (coactivator associated arginine methyltransferase 1)
- PRMT7 (protein arginine methyltransferase 7)
- PRMT5 (protein arginine methyltransferase 5)
- PRMT9 (protein arginine methyltransferase 9)
- PRMT3 (protein arginine methyltransferase 3)
- PRMT6 (protein arginine methyltransferase 6)
